Gene set: PBMC-L3-Naive B Cell, Lambda Light Chain
Species: Homo sapiens
Database: Enrichr library Azimuth 2023
Set type: marker genes of a cell type
Resource: https://azimuth.hubmapconsortium.org/

Genes (9):
CD79A, CD79B, CXCR4, IGHD, IGLC2, IGLC3, IL4R, MS4A1, TCL1A
